Organism: Homo sapiens
Source: Harmonizome dataset DGIdb Drug Targets 2026
Set type: drug
Association: protein-drug associations by data aggregation and curation
Measurement: association by data aggregation

Genes (7):
GHRH, UCP2, LEP, LDLR, APOE, PLG, SLC2A4

Gene set: FAT EMULSION
Link: https://dgidb.org/results?searchType=drug&searchTerms=FAT EMULSION
